# ATP5L

Organism: Homo sapiens
Source: miEAA, miRTarBase mature

microRNAs (4):
- hsa-miR-100-5p
- hsa-miR-192-5p
- hsa-miR-215-5p
- hsa-miR-374a-5p
